Organism: Rattus norvegicus
Source: Rat Genome Database disease ontology annotations
Evidence codes: ISO sequence orthology; ISS sequence or structural similarity

Genes annotated directly (1):
- Hps4 (HPS4, biogenesis of lysosomal organelles complex 3 subunit 2): ISO from OMIM; ISO from ClinVar PMID:11836498; ISS from MouseDO

Disease: Hermansky-Pudlak syndrome 4
A Hermansky-Pudlak syndrome that has material basis in homozygous or compound heterozygous mutation in the HPS4 gene on chromosome 22q12.1.
Identifier: DOID:0060542
Synonyms: HPS4; HPS4-RELATED CONDITION
Parent terms: is a Hermansky-Pudlak syndrome
